Organism: Rattus norvegicus
Source: miRDB v6.0
Method: targets predicted by MirTarget, scored from 50 to 100; a score above 80 is most likely real

Predicted targets, score 80 to 90 (6):
- Arfgef1 (ARF guanine nucleotide exchange factor 1)
- Emc7 (ER membrane protein complex subunit 7)
- Ereg (epiregulin)
- Nudt5 (nudix hydrolase 5)
- Pdp1 (pyruvate dehydrogenase phosphatase catalytic subunit 1)
- Scn4b (sodium voltage-gated channel beta subunit 4)

Predicted targets, score 90 to 100 (7):
Wnk1 Ppp2r3a Slc24a5 Bhlhe22 Mier3 Wdr44 Anapc10

microRNA: rno-miR-215
